Organism: Bos taurus
Source: Gene Ontology annotations
Aspect: molecular function
Evidence codes: IBA biological aspect of ancestor; IDA direct assay; IEA electronic annotation; ISS sequence or structural similarity

Genes annotated directly (8):
- ACOXL (acyl-CoA oxidase like): enables, IBA
- AIFM2 (AIF family member 2): enables, IBA; IEA
- FDXR (ferredoxin reductase): enables, IDA PMID:15110249
- FOXRED2 (FAD dependent oxidoreductase domain containing 2): enables, IBA; IEA
- GFER (growth factor, augmenter of liver regeneration): enables, IBA
- HACL2 (2-hydroxyacyl-CoA lyase 2): enables, IBA
- MTRR (5-methyltetrahydrofolate-homocysteine methyltransferase reductase): enables, IBA; IEA; ISS
- NDOR1 (NADPH dependent diflavin oxidoreductase 1): enables, IBA; IEA

Genes annotated directly: enables, IEA (40):
ACAD10 ACAD11 ACAD8 ACAD9 ACADL ACADM ACADS ACADSB ACOX2 AGPS AOX2 AOX4 CHDH COQ6 CYBB D2HGDH DHCR24 DUS1L DUS2 DUS3L FMO1 FMO2 FMO3 FMO4 FMO5
IVD KDM1B KMO LDHD LOC100140223 LOC511425 LOC517828 MTHFR MTO1 PIPOX SDHA SQLE TXNRD1 TXNRD2 TXNRD3

Genes annotated directly: enables, IEA; ISS (4):
- ACADVL (acyl-CoA dehydrogenase very long chain)
- AOX1 (aldehyde oxidase 1)
- GULO (gulonolactone (L-) oxidase)
- XDH (xanthine dehydrogenase)

Genes annotated directly: enables, IEA; IBA (9):
KDM1A, NOS3, DLD, ACOX1, ETFA, POR, NOS2, GSR, GCDH

Further genes annotated to more specific terms (21):
PRODH2, MICAL3, DAO, PCYOX1, STEAP3, CYB5R1, MICAL2, ERO1A, DUOX1, ACOX3, QSOX1, PRODH, SQOR, CRY2, CYB5R3, MICAL1, MMACHC, NQO2, ERO1B, STEAP4, DDO

GO term: flavin adenine dinucleotide binding
Binding to FAD, flavin-adenine dinucleotide, the coenzyme or the prosthetic group of various flavoprotein oxidoreductase enzymes, in either the oxidized form, FAD, or the reduced form, FADH2.
Identifier: GO:0050660
Synonyms: FAD or FADH2 binding; flavine-adenine dinucleotide binding
Parent terms: is a nucleotide binding; is a anion binding
Child terms with annotated genes: FAD binding (39)
